multivesicular body (GO:0005771)
Drosophila melanogaster, FlyEnrichr library GO Cellular Component 2018

Set type: genes annotated to a Gene Ontology cellular component

Genes (13):
ninaE wls Chmp1 shrb Snx16 Vps2 boss tkv CHMP2B Vta1 dbr Vps24 wg
